# rRNA base methylation

Organism: Saccharomyces cerevisiae S288C
Source: Gene Ontology annotations
Aspect: biological process
Evidence codes: IBA biological aspect of ancestor; IDA direct assay; IEA electronic annotation; IGI genetic interaction; IMP mutant phenotype; ISO sequence orthology

The addition of a methyl group to an atom in the nucleoside base portion of a nucleotide residue in an rRNA molecule.

Genes annotated directly (6):
- BMT5 (25S rRNA (uracil2634-N3)-methyltransferase): involved in, IMP PMID:24335083; IEA; IBA
- BMT6 (25S rRNA (uracil2843-N3)-methyltransferase): involved in, IMP PMID:24335083
- EMG1 (18S rRNA pseudouridine methyltransferase): involved in, IMP PMID:20972225; IEA; IBA; ISO PMID:20972225
- NOP1 (rRNA methyltransferase NOP1): involved in, IMP PMID:41928510
- NOP2 (rRNA (cytosine-C5-)-methyltransferase NOP2): involved in, IDA PMID:23913415; IGI with RCM1 PMID:23913415; IMP PMID:23913415; IBA
- RCM1 (rRNA (cytosine-C5-)-methyltransferase RCM1): involved in, IDA PMID:23913415; IGI with NOP2 PMID:23913415; IMP PMID:23913415; IDA PMID:25125595; 2 more

Further genes annotated to more specific terms (2):
- TRM112 (RNA methylation protein TRM112)
- BUD23 (18S rRNA (guanine1575-N7)-methyltransferase)

Identifier: GO:0070475
Parent terms: is a rRNA methylation
Child terms with annotated genes: rRNA (guanine-N7)-methylation (2)
